regulation of cellular protein localization (GO:1903827)
Danio rerio, FishEnrichr library GO Biological Process GeneRIF

Set type: genes linked to the term through PubMed papers that mention both

Genes (13):
- 192346
- cry1b (cryptochrome circadian regulator 1b)
- cyp19a1a (cytochrome P450 family 19 subfamily A member 1a)
- gli (gli)
- net1 (neuroepithelial cell transforming 1)
- nkd1 (NKD inhibitor of WNT signaling pathway 1)
- nr3c1 (nuclear receptor subfamily 3, group C, member 1 (glucocorticoid receptor))
- opn4.1 (opsin 4.1)
- opn4a (opsin 4a (melanopsin))
- per1b (period circadian clock 1b)
- ranbp9 (RAN binding protein 9)
- tnpo2a (transportin 2a)
- yap1 (Yes1 associated transcriptional regulator)
